(R)-PIA
Homo sapiens, Harmonizome dataset DGIdb Drug Targets 2026

Link: https://dgidb.org/results?searchType=drug&searchTerms=(R)-PIA
Set type: drug
Association: protein-drug associations by data aggregation and curation
Measurement: association by data aggregation

Genes (8):
SLC5A7, RXFP1, AVPR1B, ADORA2B, ADORA1, ADORA3, ADORA2A, ATAD5
